# tRNA-specific ribonuclease activity (GO:0004549)

Organism: Drosophila melanogaster
Source: FlyEnrichr library GO Molecular Function 2018
Set type: genes annotated to a Gene Ontology molecular function

Genes (14):
- Pop5 (POP5 ribonuclease P/MRP subunit)
- Pop4 (POP4 ribonuclease P/MRP subunit)
- Tsen2 (tRNA splicing endonuclease subunit 2)
- Pop1 (POP1 ribonuclease P/MRP subunit)
- scu (scully)
- Rpp14a (Ribonuclease P/MRP subunit p14 a)
- Rpp30 (RNaseP protein p30)
- Rpp20 (Ribonuclease P protein subunit p20)
- Tsen34 (tRNA splicing endonuclease subunit 34)
- Rpp21 (Ribonuclease P/MRP subunit p21)
- Rpp14b (Ribonuclease P/MRP subunit p14 b)
- mldr (mulder)
- Rpp25 (Ribonuclease P/MRP subunit p25)
- rswl (roswell)
